ZBTB2 (Homo sapiens): relations recorded in MSigDB transcription factor motif sets

ZBTB2 has its expression controlled by EGR4; FOXF2; FOXO4; HSF1; JUN; SOX5.